Fuhrmann syndrome
Rattus norvegicus, Alliance of Genome Resources disease annotations

A bone development disease that is characterized by bowing of the femora, aplasia or hypoplasia of the fibulae and poly-, oligo-, and syndactyly that has material basis in autosomal recessive inheritance of homozygous mutation in the Wnt family member 7A (WNT7A) gene on chromosome 3p25.

Identifier: DOID:0090067
Synonyms: FIBULAR APLASIA OR HYPOPLASIA, FEMORAL BOWING AND POLY-, SYN-, AND OLIGODACTYLY
Parent terms: is a autosomal recessive disease; is a bone development disease; is a syndrome; is a Congenital Foot Deformities; is a Congenital Hand Deformities
Evidence codes: IEA electronic annotation

Associated genes (1):
- Wnt7a (Wnt family member 7A): implicated via orthology, IEA based on WNT7A (Hsa), Wnt7a (Mmu)
